Organism: Homo sapiens
Source: Harmonizome dataset HMDB Metabolites of Enzymes
Set type: metabolite
Association: protein-metabolite associations by manual literature curation
Measurement: association by literature curation

Genes (34):
- CPT2 (carnitine palmitoyltransferase 2)
- SLC27A1 (solute carrier family 27 member 1)
- MTTP (microsomal triglyceride transfer protein)
- CPT1A (carnitine palmitoyltransferase 1A)
- CPT1B (carnitine palmitoyltransferase 1B)
- LIPE (lipase E, hormone sensitive type)
- CD36 (CD36 molecule (CD36 blood group))
- PNLIPRP1 (pancreatic lipase related protein 1)
- MOGAT2 (monoacylglycerol O-acyltransferase 2)
- APOA5 (apolipoprotein A5)
- MOGAT3 (monoacylglycerol O-acyltransferase 3)
- PNLIPRP2 (pancreatic lipase related protein 2 (gene/pseudogene))
- PNLIP (pancreatic lipase)
- LIPC (lipase C, hepatic type)
- APOA1 (apolipoprotein A1)
- PNPLA4 (patatin like domain 4, phospholipase and triacylglycerol lipase)
- APOE (apolipoprotein E)
- CETP (cholesteryl ester transfer protein)
- PLB1 (phospholipase B1)
- LPL (lipoprotein lipase)
- LIPF (lipase F, gastric type)
- CES1 (carboxylesterase 1)
- PNPLA3 (patatin like domain 3, 1-acylglycerol-3-phosphate O-acyltransferase)
- APOA4 (apolipoprotein A4)
- APOB (apolipoprotein B)
- CEL (carboxyl ester lipase)
- P4HB (prolyl 4-hydroxylase subunit beta)
- MOGAT1 (monoacylglycerol O-acyltransferase 1)
- LIPG (lipase G, endothelial type)
- MGLL (monoglyceride lipase)
- DGAT1 (diacylglycerol O-acyltransferase 1)
- APOC3 (apolipoprotein C3)
- DGAT2 (diacylglycerol O-acyltransferase 2)
- LIPA (lipase A, lysosomal acid type)

Gene list: TG(24:1(15Z)/14:1(9Z)/22:5(7Z,10Z,13Z,16Z,19Z))
Link: http://www.hmdb.ca/metabolites/HMDB52042
